# CSNK1A1

Organism: Homo sapiens
Source: Harmonizome dataset MSigDB Cancer Gene Co-expression Modules
Set type: co-expressed gene
Association: gene-gene associations by co-expression of genes across collections of microarray samples
Measurement: gene expression by microarray or RNA-seq

casein kinase 1, alpha 1.  (NCBI Entrez Gene Database, 1452)

Genes (36):
OCIAD1, PRPF8, TBC1D15, UBR7, LUC7L2, YME1L1, RBM25, C1orf52, HIPK1, MED17, POLDIP3, EIF3J, TOR1AIP1, SERBP1, SNRNP200, ATP2C1, ANKRD17, EHBP1, PCNP, ARL8B, CHTOP, RSRC2, CSNK1A1, SENP6, GNA13,
FOXJ3, ARFGAP1, FBXL5, OTUD4, DHX15, PPP1R15B, LARS1, TMEM167B, ARID4B, DMTF1, SEC22C

Link: http://www.broadinstitute.org/gsea/msigdb/cards/GCM_CSNK1A1
